Cellular Response to Sterol Depletion (GO:0071501)
Homo sapiens, Enrichr library GO Biological Process 2026

Set type: genes annotated to a Gene Ontology biological process
Resource: http://www.geneontology.org/

Genes (9):
- ERLIN2 (ER lipid raft associated 2)
- ERLIN1 (ER lipid raft associated 1)
- SREBF2 (sterol regulatory element binding transcription factor 2)
- ARHGEF10L (Rho guanine nucleotide exchange factor 10 like)
- INSIG2 (insulin induced gene 2)
- SCAP (SREBF chaperone)
- INSIG1 (insulin induced gene 1)
- NPC1L1 (NPC1 like intracellular cholesterol transporter 1)
- SREBF1 (sterol regulatory element binding transcription factor 1)
